Organism: Homo sapiens
Source: Probes & Drugs

Targets (5):
- PGR (progesterone receptor): biochemical pActivity 5.43
- AR (androgen receptor): biochemical pActivity 6.68
- NR1I2 (nuclear receptor subfamily 1 group I member 2): biochemical pActivity 4.72
- ALDH1A1 (aldehyde dehydrogenase 1 family member A1): biochemical pActivity 4.4
- CYP19A1 (cytochrome P450 family 19 subfamily A member 1): inhibitor; biochemical pActivity 7.15

Compound: FORMESTANE
